Organism: Homo sapiens
Source: DoRothEA, low-confidence levels D and E
Confidence scale: A (highest, curated) to E (lowest, predicted from motifs or co-expression)

Confidence E, positive mode of regulation (1281):
ATXN1L MTDH NKAPD1 SEPTIN2 WDR47 RHOA CUL1 ABI1 EIF4E3 DNAJC21 AATF PNPLA8 MAP1LC3B CPSF3 BCAS2 SAR1A SLC4A1AP PPP2CB KHDRBS1 CAMLG UBQLN1 ARCN1 VEZF1 ACVR1 PIGK
MRPL30 VPS4B DDB1 ARPP19 RAB14 EIF4G2 REST BUD13 RSRC1 COPA UBA3 YAF2 PAFAH1B1 SMC1A RAD21 TMEM167B HDAC2 ARNT RNF38 DDX20 CFAP97 KLHL9 ZNF350 PYROXD1 MNAT1
DDX59 GPKOW ARMC1 PRDM4 EMC7 PDS5B NAA50 ASB8 MBTPS2 NIPBL CRKL KLHL12 SUCLG2 EPC2 TOPBP1 RC3H2 TRAM1 EXOC5 MAP2K1 MRPS16 CRCP ELP3 MMUT PIK3R4 WARS2
DCAF1 PIK3C3 TSLIG3B DCK GNAI3 LAMTOR3 SPTLC1 KBTBD4 NDFIP2 RPF1 NCKAP1 YPEL5 ASCC1 USP16 ATF6 VAMP3 SMIM13 UTP11 AP3M1 FAM120B VPS50 DCAF10 GNE ESD SIN3A
KGD4 UEVLD TMEM59 PTK2 PIK3R1 WDR82 PARN SMU1 FBXW11 CNOT4 RPRD2 TCAF1 ACTR10 AP2B1 SP4 JAK1 ZNF398 CSDE1 MED30 USP47 AASDHPPT SPAST GPN3 KPNA1 PEX3
ZNF468 CEP63 CSNK1A1 PPP2R5C EFL1 FAF2 PHAX AP3B1 MAT2B TMEM185B RAB7A PRKAR1A POLE3 MAMDC2 FEM1B BLTP3B MAPKAP1 TXNL1 DFFA GSPT1 PREPL KARS1 MSH6 LEO1 IRF3
DHX40 SHOC2 MCPH1 HAUS2 RRM1 USP8 MOB4 LIN54 TRABD SBNO1 DCPH1 EIF2S3 NPAT HERC3 SCOC TTC1 NEMF GGPS1 GOLGA7 KAT5 CSNK2A1 CCT6A SMC2 DHX36 GRSF1
ABCE1 GGNBP2 LARP7 CRIPT CAST PRKDC TRIM4 CNOT8 NUP160 ATXN7L3B DCAF6 UBA2 UBE2D2 NUCLEOLIN NUFIP1 PPP2R3A BRD7 LTAP1 TGS1 MRPS30 SDHC MTRF1L DSTYK DYNC1LI1 HBP1
RNF6 ASNSD1 ATP6AP2 SUCLG1 PBRM1 DHX9 RAB2A ZW10 FHL5 DCTN1 API5 ATP2C1 CHUK USP9X EID1 MRPS9 AZIN1 KRR1 NOMO2 CCNG1 DCAF7 MTM1 SF3B2 FAAP100 UBR7
TOMM20 SERINC1 WNK1 TUBGCP3 TWF1 PDCD6IP GLI4 ZNF644 SMG8 RDX TMEM183A GIGYF2 SNX2 KIF16B HPS3 APC KCTD9 AKTIP MRPL19 MTHFD1 SUMO1 TRMT10C SNX14 NAA30 PPM1A
KPNA4 ARL5A ACTR2 DARS2 ENSA XRN2 CTCF ITCH TFAM MOAP1 NDUFS1 POLR2K ATP6V1H PGRMC1 TRIP12 TMEM192 ECPAS GCLM KTN1 SEC31A CHM WDR3 TSG101 TMEM209 TFCP2
DERA SF3A3 DROSHA PARD3 NAF1 CPNE3 PPP2CA DCTN4 ENOX2 TSN UBE4B VPS37A BPNT1 NSMCE2 HECTD1 SNX3 CENPQ CAPN7 OPA1 TOMM70 AQR TOPORS SNRPB2 BRMS1L ATP5F1C
ESF1 IMMT SRI DUSP11 RTF1 BBS12 TERF1 LANCL1 MRPS35 AHCTF1 SIRT1 ADH5 PSEN1 MEGF9 RB1CC1 ATG5 PRIM1 PDSS2 ANKRD40 TIPRL SRP72 COX10 MTMR6 TPR KAT7
SERBP1 LAPTM4A PCBP1 CUL4A COPS2 RTCB NDC1 CYCS CRNKL1 EMC3 HNRNPA0 JKAMP SEC24B DDX1 HNRNPH2 DHX8 PRIM2 GIN1 TEX2 WAPL PEX12 NUP37 HNRNPUL1 EAPP SFR1
DOCK7 CUL4B UGP2 CAND1 TATDN1 SEC63 CAV2 SPOP GINM1 C3orf38 PPP2R5E C5orf22 KCMF1 DAZAP2 TRMT1L RABEP1 MRPS18C UFL1 SRP54 SERINC3 ASCC3 FAM20B GPN1 ALG11 SLC9A6
TM2D1 SMIM14 CFL2 ETFA LSM1 USP1 TOB2 MTMR2 METTL16 YLPM1 BRAP FEZ2 CD164 POLR2C APPL1 ESYT2 RAB3GAP1 TRMT61B EPRS1 PRMT3 RAB18 OXR1 COP1 STAG2 RRN3
WASHC5 SAMTOR CDYL KLHL27 ATXN10 PSMD10 TDP2 HCCS USP38 DIABLO TBC1D23 NUP88 CAPRIN1 KLHL7 BFAR ZNF407 RAD23B WWP1 POLR2B MAP7D3 MKRN2 TNPO1 BZW1 OSBPL11 BAZ1B
CKAP5 VIRMA PPM1L TTF1 MCM4 USP34 USO1 PRKAA1 SDAD1 SRP9 TSPYL1 POLR2D SRFBP1 MRFAP1L1 NBN EMC2 YME1L1 XPO7 GALK2 GNPAT KIDINS220 EMC4 PRPF40A HSP90AB1 UPRT
RMND5A ATP5F1A PSMD5 RAB11A ERC1 TASOR VAPA ERGIC3 DBT MAP9 FAM8A1 PAIP2 SPRYD7 SERAC1 PPP1R12A MMGT1 TMEM33 GLE1 NARS1 GNS PAICS RIMOC1 ABHD17A PLPBP RNF13
CSE1L PDCL3 COG6 NAA35 DYRK1A BNIP2 YWHAQ UTP14C FHIP2B RAB23 SMARCC1 PIK3CB SEPTIN10 CCDC91 WRN TAB2 ITFG1 AHCYL1 URI1 SLC39A9 MED21 WBP4 RAB10 MCMBP CHMP3
HSPA4 DRG1 UBE2G1 RNF185 HBS1L TIGAR ANKRD13D PARP1 CBX1 MAP3K5 WDR12 ATF1 MT-ATP6 ZRANB1 DLAT ZMPSTE24 ESCO1 FAM114A2 CCT8 XRCC5 WASL TRIM37 KIFAP3 PPP1CB LEMD3
YTHDF3 TMEM50A FYTTD1 PDZD8 RPL7 COX7A2L SH3GLB1 SPIRE1 ZXDB GNAI1 SLC25A24 OSBP CCT5 FASTKD2 THAP10 USP33 REEP5 CPSF2 TASP1 NAA20 MRPS14 RAB22A TAF2 YIPF5 MCFD2
ZFAND6 GTF3C4 PPM1D MED4 RAB5B SLC71A2 COPG2 TWSG1 CAB39 MAD2L1BP SNX18 DDX10 MED17 UQCRC2 GYG1 RNASEH1 CCDC59 NAA15 ASXL2 VRK2 CCDC126 PDCD10 PAIP1 PPT1 SLC39A6
DYM NAE1 CMAS EIF2S1 ICMT PREP EIF3A DIMT1 DHX57 GTF2B STEEP1 RHOT1 SUCLA2 BECN1 LMBR1 SPRTN NUP133 TBCCD1 YAP1 RABGAP1 NOA1 ECD PDS5A TMCO1 CBLL1
HAPSTR1 EIF3E PIK3CA DNAJA2 MICU2 CCDC47 CEBPZ BLZF1 NDUFAF4 MRPL45 PAFAH1B2 TATDN3 VBP1 ATG4A ASH2L NEK4 GOSR1 IK ATAD1 FAM204A SBDS TMEM87A CDC123 PGRMC2 FOXO3
LRRC42 UBE2N MIGA1 DDX46 TAF9B IDH3A TRIM23 CUL5 ORC5 SMARCA5 PCCA SRP68 SYPL1 SET RHBDD1 RDH14 TCEA1 ATG3 DMXL1 FIP1L1 ZFP91 DDX6 KPNA6 RAD50 ANKRD27
LARS1 CERS6 PALB2 SETD3 OLA1 APPBP2 NDFIP1 DNAJC3 IDUA PPP4R3B BOD1L1 RPS6KC1 PRPF18 PTPRK PHF20 ARL14EP HSD17B11 IMPA1 WDR7 PLRG1 ACTR8 COPS3 MPHOSPH10 MKRN1 C11orf58
SCAF8 PRELID3B PIGC DHX29 ENPP4 LEPROT DCLRE1B LDHB ZFYVE9 RPAP3 TM9SF3 LTN1 MT-ND4 VPS35 SUZ12 TRIP4 ZKSCAN5 CHMP5 VTA1 MANEA ORC3 UBAP1 DSTN CANX PIGX
KIF5B UBE3C SNAP29 FAM168B RARS1 PARG RNGTT NUP155 RAB6A ISCA1 TTC33 PRKAG1 MORF4L1 INTS12 OTUD6B DARS1 TSLIG3A SRBD1 GTPBP8 CDC42 RBBP4 CUL3 CWF19L2 SHQ1 TMTC3
NCK1 LSM14A PRUNE1 ARSK AIMP1 ATP6V1E1 HERPUD2 TRIP11 TAX1BP1 STAG1 HELQ YWHAG PANK2 KIAA1191 TMED8 THG1L EXOC6B STYX ZMAT2 TRAPPC8 C1QTNF12 TM9SF2 VCPIP1 RPA1 CWC22
DPM1 RPF2 DYNC1I2 PPP1R8 NSRP1 PDHB WBP11 RRP15 UFSP2 TERF2 ANP32B USP10 SAP18 PSMD1 NGRN TRAPPC6B TSR2 ARL1 SOS2 STAM CCSER2 ABRAXAS2 NUDT9 FARS2 NPM1
NFX1 AZI2 GHITM ZDHHC4 HUWE1 RSL24D1 RMND1 ARL8B BCL2L13 SF3B3 GLO1 MOB1A SNX6 DPH3 ARFGEF2 UPF2 TMEM248 SAMD10 POLR3C SMC3 BCAR3 TP53RK ABCB7 DHFR2 MAOA
MOB3B TP53BP2 CEP20 CUL2 CLTC FBXO45 TAF7 TMEM69 AIRIM SNAP23 IPO8 DCLRE1A CEP120 PSMF1 EBAG9 PUM1 KDSR CCDC43 HNRNPU SMIM15 C8orf88 CCDC117 SRSF8 GFM1 PITPNA
RBMXL1 MAD2L1 UBLCP1 ZCCHC10 PRDX3 ACO1 LRRC40 UBE2D1 NDUFA5 KIAA1143 LRPPRC CDKAL1 ERLEC1 NUDCD1 SENP2 RIOK2 VAMP7 VDAC2 RAB4A NDUFAF1 BNIP3L GOLPH3L DNTTIP2 ATP5PB STAU1
NUDT21 MRPL44 MT-CYB RBM7 PEX13 ZNF649 DPYD AAR2 BPNT2 METAP2 ZC3H15 RANBP9 ATP6V1C1 PWP1 KPNA3 ZNF277 SSRP1 HDHD2 UBR3 GSPT2 CERT1 KIF1B SDHD FRG1 SLC25A46
NOL11 GBE1 TDRD7 MED1 EIF2A CNOT1 PTPRA VKORC1L1 CRBN ATP6V1D SF3A1 UBE2D3 CNOT7 CNIH1 ANTXR2 TOP2B SPART GALNT1 UBXN7 USP7 FBXL5 TOR1AIP1 LLPH UBE2V2 NEDD1
ICE1 MRPS31 EIF3H AP4E1 PIAS1 HAUS1 DDX18 IPO5 RSF1 NCBP2 COPS4 DCUN1D1 SMARCA2 HAT1 BAG5 MSH3 PSMC2 FBXO28 NIF3L1 RBBP7 C9orf78 ATP6V1B2 SNX4 NFATC3 GMPS
SMAP1 TRAPPC11 GTF2E1 C1orf159 ARB2A ATMIN TRUB1 EIF4EBP2 ZYG11B STK24 ELF1 PPM1B UBE3A ZNF45 PPIG KATNA1 SPTY2D1 DR1 METTL14 HTATSF1 ACTR3 PALLD CMPK1 UBR1 ATRN
MAP2K4 PMPCB MTPN DEK LIN52 FBXO38 PRPF6 CDC27 ARRDC1 TMEM242 WASHC4 ANKRD17 CHAMP1 TRMT5 WDR44 STAMBP GSK3B RBM18 LIPA SMAD2 CCDC25 IARS2 POLA1 SLC71A1 DENR
MMADHC MLH1 CDC40 PJA2 LMBRD1 IREB2 ELP4 SNX7 CNBP APOOL KPNB1 CCNY ETF1 TNPO3 ARFGEF1 FBXO8 SCAMP1 ARL2BP CDC37L1 PSMD14 VIPAS39 TOR1A DNAJC13 DLD SUPT4H1
LAMC1 ANXA7 SNX19 VAPB RPL7L1 SDE2 MT-ND4L ECHDC1 EIF3I TXNDC15 NKIRAS1 RSBN1 OSTM1 IPO7 SRP14 KIFBP SLC30A9 KDM3B SLITRK4 FXR1 SCRN3 MTNAP1 ELAVL1 AGGF1 SUMO2
DNM1L PTPN11 IWS1 MTREX BTBD10 ZFR MYNN CHMP2B PSMC1 CCT7 TMED10 USP14 PRKRA EP300 ANAPC10 TBCA RAC1 TGFBR3 LYRM2 TRIM24 EIF3M SYF2 WDR41 PPP2R3C SUB1
ZMYND11 RAB3GAP2 GID4 PDE12 M6PR IFT52 EIF3L CLPX NRIP1 AASDH SLBP COIL EIF1AX CDC73 SCCPDH ZRANB3 MRFAP1 GLUD2 YWHAZ EIF3D CCT4 RTN3 TMA16 CDC50A COMMD2
BTBD1 CCNI RBBP5 PLAA PSMG2 MAN1A2 MTMR9 TXNDC9 SNW1 GTF3C3 LZIC RRAGA G3BP2 HNRNPLL BTF3L4 SMARCE1 PRMT5 POLR1F ACTR6 RALBP1 PALS1 RECQL ACBD3 TMEM184C PDCL
SENP1 NUP153 ST13 ARFGAP1 AFG3L2 GTF2H1 PRRG1 GDI2 CDC23 ALKBH1 CTNNB1 ANKRD13C HMG20A OGFOD1 DENND4C USP25 TTC27 CAPZA2 YWHAB RP2 IQGAP1 MRPL1 GLUD1 GOLGA5 GFM2
PPP6C RAP1A RNF14 UBQLN2 INIP PCMT1 TAF3 MT-ND3 SLK LACTB2 MAPK1 NMD3 PARVA SUPT16H ERP44 CHCHD3 IFT57 ZNF770 AP5M1 VPS9D1 CEP350 TMX4 HMGN4 XRCC6 FBXO21
PRKACB ORC4 AMN1 SYNCRIP BPTF SP3 FBXL3 TAOK3 VPS35L SLU7 PABIR1 HPS5 NF1 MT-ND2 QNG1 SLMAP MRPS22 ADO TJP1 RNF20 YEATS4 IPO11 GNB1 THOC7 SLC35A5
CHRAC1 SEPTIN7 RTF2 GEMIN5 KIF2A GOLPH3 ZBTB2 EXOC4 NBR1 NDUFS4 DDX50 USP39 PPP1CC DIPK2A ENY2 GSR PAK2 UTP25 TCP1 PHF14 USP32 IGBP1 SRRD VPS26C STRAP
CHURC1 TOX4 LZTFL1 RPA2 ZNF134 KCTD18 SLAIN2 CWC27 RNF2 RMC1 RAB21 BBS7 CREG1 SSBP1 RAMAC ARIH1 RABL3 COQ10B ACSL3 TLK2 GPATCH11 TYW3 UBE2A MIMS2 NCOA4
SDHB CTR9 MAN1A1 FCF1 MRPS23 NUP54 ATE1 NPTN DERL1 RTL6 ROCK1 RWDD4 DNAJC8 CSTF2T RSL1D1 EFCAB14 VCF1 UTP23 RB1 FTO PRKAR2A MTCH2 USP13 FAF1 MFAP1
ZC3H13 COPB1 RFC1 PSMD12 MRPL39 ERGIC2 CRK TMEM167A SEC62 TSR1 MAPRE1 SSB VPS26A TMEM38B EFR3A COPB2 NOL7 RNF139 NFKB1 MRPS10 ATL1 BIRC6 DYNC1H1 GTF2A1 PTDSS1
HADHB HNRNPK AGPS KLHL20 SAP130 NKAP

Transcription factor: CDC5L (cell division cycle 5 like)
